Organism: Homo sapiens
Source: Enrichr library Enrichr Users Contributed Lists 2020
Set type: gene lists contributed by users
Resource: https://maayanlab.cloud/Enrichr

Down-regulated or lower (66):
AKAP1, AKT1, ALDH1B1, ARHGDIA, ARRB1, B4GALT2, CAD, CALM3, CBX6, CCND3, CCNF, CENPO, CFL1, CHAF1A, CHAF1B, CPNE2, CTDSPL, E2F1, E2F2, EFHD2, FEN1, FOXM1, GEMIN4, GINS2, GTSE1,
IMPDH1, INCENP, IVNS1ABP, KIF20A, LMNB2, MCM2, MCM3, MCM4, MYBBP1A, MYBL2, NDST1, NOL6, PFAS, PGP, PPRC1, RAD51, RAD54L, RCC2, RECQL4, RRM2, RRP1, S100A4, SLC19A1, SLC25A10, SLC29A1,
TCF19, TCOF1, THEM6, THRA, TIMELESS, TMEM109, TMEM201, TRIP13, TUBA1B, TUBA1C, TUBB, TUBB4B, TUBB6, TYMS, UNG, WDR5

Set: AI-10-49-DOWN SARS-COV-2-S4-3
